Disease: autosomal recessive hypophosphatemic rickets
Species: Rattus norvegicus
Database: Alliance of Genome Resources disease annotations
Description: A rickets that has material basis in autosomal recessive inheritance mutation in the DMP1 gene and is characterized by hypophosphatemia, rickets and/or osteomalacia and slow growth.
Identifier: DOID:0050949
Synonyms: DMP1-RELATED CONDITION; recessive hypophosphatemic rickets
Parent terms: is a autosomal recessive disease; is a Familial Hypophosphatemic Rickets
Evidence codes: IEA electronic annotation

Associated genes (2):
- Dmp1 (dentin matrix acidic phosphoprotein 1): implicated via orthology, IEA based on Dmp1 (Mmu)
- Fgf23 (fibroblast growth factor 23): implicated via orthology, IEA based on FGF23 (Hsa)
